# Micronuclei, Genotoxicant-Induced

Organism: Homo sapiens
Source: DisGeNET, curated associations
Class: Cell Component

Associated genes (26):
- APEX1 (apurinic/apyrimidinic endodeoxyribonuclease 1): score 0.30; CTD; 1 papers
- CDKN2A (cyclin dependent kinase inhibitor 2A): score 0.30; CTD; 1 papers
- CYP1A1 (cytochrome P450 family 1 subfamily A member 1): score 0.30; CTD; 1 papers
- CYP2E1 (cytochrome P450 family 2 subfamily E member 1): score 0.30; CTD; 1 papers
- EPHX1 (epoxide hydrolase 1): score 0.30; CTD; 1 papers
- EPO (erythropoietin): score 0.30; CTD; 1 papers
- ERCC4 (ERCC excision repair 4, endonuclease catalytic subunit): score 0.30; CTD; 2 papers
- GSTM1 (glutathione S-transferase mu 1): score 0.30; CTD; 1 papers
- GSTT1 (glutathione S-transferase theta 1): score 0.30; CTD; 1 papers
- H2AX (H2A.X variant histone): score 0.30; CTD; 1 papers
- HIF1A (hypoxia inducible factor 1 subunit alpha): score 0.30; CTD; 1 papers
- INS (insulin): score 0.30; CTD; 2 papers
- MGMT (O-6-methylguanine-DNA methyltransferase): score 0.30; CTD; 1 papers
- NFE2L2 (NFE2 like bZIP transcription factor 2): score 0.30; CTD; 1 papers
- PON1 (paraoxonase 1): score 0.30; CTD; 1 papers
- PPP2R2A (protein phosphatase 2 regulatory subunit Balpha): score 0.30; CTD; 1 papers
- PPP2R5C (protein phosphatase 2 regulatory subunit B'gamma): score 0.30; CTD; 1 papers
- PPP2R5E (protein phosphatase 2 regulatory subunit B'epsilon): score 0.30; CTD; 1 papers
- RAD51 (RAD51 recombinase): score 0.30; CTD; 1 papers
- SLC6A3 (solute carrier family 6 member 3): score 0.30; CTD; 1 papers
- XPA (XPA, DNA damage recognition and repair factor): score 0.30; CTD; 2 papers
- XPC (XPC complex subunit, DNA damage recognition and repair factor): score 0.30; CTD; 1 papers
- XRCC1 (X-ray repair cross complementing 1): score 0.30; CTD; 2 papers
- RASSF1 (Ras association domain family member 1): score 0.30; CTD; 1 papers
- POLK (DNA polymerase kappa): score 0.30; CTD; 1 papers
- LNCRI (lncRNA radiation induced regulator of PLK1 and RAD51): score 0.30; CTD; 1 papers

UMLS: C1449862
